Organism: Caenorhabditis elegans
Source: Gene Ontology annotations
Aspect: molecular function
Evidence codes: IBA biological aspect of ancestor

Genes annotated directly (1):
- sesn-1 (Sestrin homolog): enables, IBA

GO term: L-leucine binding
Binding to L-leucine, 2-amino-4-methylpentanoic acid.
Identifier: GO:0070728
Parent terms: is a amino acid binding; is a carboxylic acid binding; is a cation binding
